Organism: Homo sapiens
Source: Harmonizome dataset GO Biological Process Annotations 2015
Set type: biological process

Genes (111):
PRKD2, CTBP1, PAX5, CAMK1, TWIST1, KDM5A, GCG, BRCA1, MACROH2A1, RPS6KA5, UCN, SNCA, SREBF1, CTNNB1, SART3, ATG5, FOXP3, IL1B, AICDA, MEN1, SNAI2, TAF7, KDM3A, BRD7, PAX7,
NOS1, FLCN, ZNHIT1, GATA2, ARRB1, PAXBP1, KMT2A, PAXIP1, CHEK1, CTCFL, ATG7, PHF1, UBR5, KMT2B, RUVBL2, GATA3, USP17L2, CAMK2D, BCL6, UBE2B, TGFB1, OGT, ARID5A, HDAC5, SKIC8,
NAP1L2, APOBEC1, MYB, LIF, SUPT6H, CTCF, RNF40, DPPA2, BCOR, JDP2, RNF20, VEGFA, CTR9, RAPGEF3, TPR, SIRT1, WBP2, TADA3, PYGO2, MTHFR, JARID2, GFI1B, MECP2, TET1, EID1,
PRKD1, RTF1, DMRTC2, SPI1, TP53, DNMT1, NOC2L, NIPBL, SIN3A, MTF2, TRIP12, RPS6KA4, SET, MUC1, CDK9, KDM1A, EED, DNMT3B, NCOR1, MAPK3, SNW1, LPIN1, H1-5, OTUB1, PHF19,
MYOCD, ZNF335, ASXL2, UBE2N, MAPK8, PPARGC1A, SKI, TRPS1, IWS1, CCNB1, PAF1

Set: regulation of chromatin modification
Any process that modulates the frequency, rate or extent of chromatin modification. (Gene Ontology, GO_1903308)
Link: http://amigo.geneontology.org/amigo/term/GO:1903308
